Relations of Homo sapiens SPMIP4 in curated interaction databases, through Pathway Commons

SPMIP4 interacts with APBB2 (IntAct) [PMID 32814053]; APP (BioGRID) [PMID 21832049]; ATXN3 (IntAct) [PMID 32814053]; BCL6 (IntAct/BioGRID) [PMID 32296183]; CLCNKA (IntAct/BioGRID) [PMID 32296183]; CLIC3 (IntAct/BioGRID) [PMID 32296183]; CYSRT1 (IntAct/BioGRID) [PMID 32296183]; GDA (IntAct/BioGRID) [PMID 28514442, 33961781]; GRK6 (IntAct/BioGRID) [PMID 28514442, 33961781]; GRN (IntAct) [PMID 32814053]; HSF2BP (IntAct/BioGRID) [PMID 32296183]; HTT (IntAct) [PMID 32814053]; KCTD9 (IntAct/BioGRID) [PMID 32296183]; KIF1B (IntAct) [PMID 32814053]; KLHL40 (IntAct/BioGRID) [PMID 25416956, 31515488]; NEFL (IntAct) [PMID 32814053]; OIP5 (IntAct/BioGRID) [PMID 32296183]; PFDN5 (IntAct/BioGRID) [PMID 32296183]; PGK2 (IntAct/BioGRID) [PMID 28514442, 33961781]; PHYH (IntAct) [PMID 32814053]; PRPS1 (IntAct) [PMID 32814053]; RNF11 (IntAct) [PMID 32814053]; TEKT5 (IntAct/BioGRID) [PMID 32296183].